Organism: Caenorhabditis elegans
Source: WormEnrichr library GO Cellular Component 2018
Set type: genes annotated to a Gene Ontology cellular component

Genes (10):
gly-12 gly-13 gly-14 gos-28 hid-1 hsp-16.1 rab-10 tbc-8 ugtp-1 vps-52

Gene set: Golgi medial cisterna (GO:0005797)
